GO term: positive regulation of sexual sporulation resulting in formation of a cellular spore
Species: Aspergillus nidulans FGSC A4
Database: Gene Ontology annotations
Description: Any process that activates, maintains or increases the frequency, rate or extent of the formation of cellular spores derived from the products of meiosis.
Identifier: GO:0043941
Parent terms: is a regulation of sexual sporulation resulting in formation of a cellular spore; is a positive regulation of sporulation resulting in formation of a cellular spore; is a positive regulation of meiotic cell cycle
Regulates: positively regulates sexual sporulation resulting in formation of a cellular spore
Child terms with annotated genes: positive regulation of ascospore formation (3)
Aspect: biological process
Evidence codes: IMP mutant phenotype

Genes annotated directly (6):
- ANIA_05028 (protein ppoC): acts upstream of or within, IMP PMID:15590815
- nsdD (GATA-type sexual development transcription factor NsdD): acts upstream of or within, IMP PMID:11489119
- velB (protein velB): acts upstream of or within, IMP PMID:18556559
- rcoA (protein rcoA): acts upstream of or within, IMP PMID:16980390
- lreA (GATA transcription factor LreA): acts upstream of or within, IMP PMID:18291652
- esdC (GTP-binding protein EsdC): acts upstream of or within, IMP PMID:17977758

Further genes annotated to more specific terms (3):
ANIA_01661 laeA mpkB
